Relations of Homo sapiens RELL2 in curated interaction databases, through Pathway Commons

RELL2 interacts with ACVR1B (BioGRID) [PMID 33961781]; AGBL5 (IntAct/BioGRID) [PMID 28514442, 33961781]; ANKRD46 (IntAct/BioGRID) [PMID 32296183]; ASPH (IntAct/BioGRID) [PMID 32296183]; ATP9A (BioGRID) [PMID 33961781]; BCDIN3D (BioGRID) [PMID 33961781]; C6orf120 (IntAct/BioGRID) [PMID 28514442, 33961781]; CDIPT (IntAct/BioGRID) [PMID 32296183]; CLDND2 (IntAct/BioGRID) [PMID 32296183]; COL4A5 (IntAct/BioGRID) [PMID 32296183]; DNAH14 (IntAct/BioGRID) [PMID 28514442, 33961781]; FAM3C (IntAct/BioGRID) [PMID 32296183]; FUT8 (BioGRID) [PMID 33961781]; GPRIN1 (IntAct/BioGRID) [PMID 28514442, 33961781]; HADHA (IntAct/BioGRID) [PMID 28514442, 33961781]; HADHB (IntAct/BioGRID) [PMID 28514442, 33961781]; HSPA14 (IntAct/BioGRID) [PMID 28514442, 33961781]; KIF2C (IntAct/BioGRID) [PMID 28514442, 33961781]; LPAR3 (IntAct/BioGRID) [PMID 32296183]; LRR1 (IntAct/BioGRID) [PMID 28514442, 33961781]; MCM10 (IntAct/BioGRID) [PMID 28514442, 33961781]; MGST2 (IntAct/BioGRID) [PMID 28514442, 33961781]; MIP (IntAct/BioGRID) [PMID 32296183]; MLF1 (BioGRID) [PMID 33961781]; MPDU1 (BioGRID) [PMID 33961781].
RELL2 interacts with NSG1 (IntAct/BioGRID) [PMID 32296183]; OSMR (BioGRID) [PMID 33961781]; OXSR1 (IntAct/BioGRID) [PMID 25416956, 28514442, 32296183, 33961781]; PIGG (BioGRID) [PMID 33961781]; PLP1 (IntAct/BioGRID) [PMID 32296183]; RELL1 (HPRD) [PMID 16389068]; RELT (IntAct/BioGRID) [PMID 28514442, 33961781]; RHEB (IntAct/BioGRID) [PMID 28514442]; RTP2 (IntAct/BioGRID) [PMID 32296183]; SEC22B (IntAct/BioGRID) [PMID 32296183]; SLC1A1 (BioGRID) [PMID 33961781]; SLC30A8 (IntAct/BioGRID) [PMID 32296183]; SLC35A1 (IntAct/BioGRID) [PMID 32296183]; SLC9A6 (IntAct/BioGRID) [PMID 28514442, 33961781]; SMIM1 (IntAct/BioGRID) [PMID 32296183]; STK39 (IntAct/BioGRID) [PMID 28514442, 33961781]; SYNJ2BP (BioGRID) [PMID 33961781]; TFRC (IntAct/BioGRID) [PMID 32296183]; TRIM9 (IntAct/BioGRID) [PMID 28514442, 33961781]; TSPAN33 (IntAct/BioGRID) [PMID 32296183]; TSPO2 (IntAct/BioGRID) [PMID 32296183]; ZFPL1 (IntAct/BioGRID) [PMID 32296183]; ZNF32 (IntAct/BioGRID) [PMID 28514442, 33961781]; ZNG1A (BioGRID) [PMID 33961781].